Organism: Drosophila melanogaster
Source: Alliance of Genome Resources disease annotations
Evidence codes: IEA electronic annotation

Associated genes (15):
- Cortactin (cortactin): marker via orthology, IEA based on Cttn (Rno)
- TfAP-2 (Transcription factor AP-2): implicated, CEA (P{GD4684}unspecified) PMID:27829368; CEA (P{KK109052}unspecified) PMID:27829368
- E(spl)m3-HLH (Enhancer of split m3, helix-loop-helix): implicated via orthology, IEA based on BHLHE41 (Hsa)
- Dop1R1 (Dopamine 1-like receptor 1): marker via orthology, IEA based on Drd1 (Rno)
- Octbeta3R (Octopamine beta3 receptor): implicated via orthology, IEA based on ADRB1 (Hsa)
- CCAP-R (Crustacean cardioactive peptide receptor): implicated via orthology, IEA based on NPSR1 (Hsa)
- Mkk4 (MAP kinase kinase 4): marker via orthology, IEA based on Map2k4 (Rno)
- muc (midline uncoordinated): marker via orthology, IEA based on Dlat (Rno)
- eEF2 (eukaryotic translation elongation factor 2): marker via orthology, IEA based on Eef2 (Rno)
- Nf1 (Neurofibromin 1): implicated, CEA (P{TRiP.JF01866}unspecified) PMID:29590612; CEA (P{KK101909}unspecified) PMID:26896440; CEA (P{TRiP.JF01767}unspecified) PMID:29590612; 1 more
- Ilp5 (Insulin-like peptide 5): implicated, CEA (TI{TI}Ilp5<1>) PMID:24690889
- InR (Insulin-like receptor): implicated, CEA (P{UAS-InR.K1409A}unspecified) PMID:24690889
- Nmdar2 (NMDA receptor 2): marker via orthology, IEA based on Grin2b (Rno)
- Clk (Clock): implicated via orthology, IEA based on Clock (Mmu)
- Octbeta2R (Octopamine beta2 receptor): implicated via orthology, IEA based on ADRB1 (Hsa)

Further genes annotated to more specific terms (67):
- CG2201 (uncharacterized protein)
- tau (tau)
- tim (timeless)
- Nos (Nitric oxide synthase)
- Ance-4 (Ance-4)
- nAChRalpha2 (nicotinic Acetylcholine Receptor alpha2)
- Tbp (TATA binding protein)
- CtsL2 (Cathepsin L2)
- Ance-3 (Ance-3)
- SerT (Serotonin transporter)
- lbl (ladybird late)
- CG6927 (uncharacterized protein)
- Ance-5 (Ance-5)
- Ho (Heme oxygenase)
- Dif (Dorsal-related immunity factor)
- Mdr49 (Multi drug resistance 49)
- Appl (beta amyloid protein precursor-like)
- GluClalpha (Glutamate-gated chloride channel subunit alpha)
- PHDP (Putative homeodomain protein)
- ort (ora transientless)
- Lar (Leukocyte-antigen-related-like)
- 5-HT2B (5-hydroxytryptamine (serotonin) receptor 2B)
- alka (alkaliphile)
- nAChRbeta2 (nicotinic Acetylcholine Receptor beta2)
- achi (achintya)
- TkR99D (Tachykinin-like receptor at 99D)
- Hr96 (Hormone receptor-like in 96)
- C15 (C15)
- BTBD9 (BTB (POZ) domain containing 9)
- nAChRalpha4 (nicotinic Acetylcholine Receptor alpha4)
- nAChRalpha3 (nicotinic Acetylcholine Receptor alpha3)
- pHCl-1 (pH-sensitive chloride channel 1)
- vis (vismay)
- glob1 (globin 1)
- HisCl1 (Histamine-gated chloride channel subunit 1)
- Sap-r (Saposin-related)
- gbb (glass bottom boat)
- CG10226 (uncharacterized protein)
- hth (homothorax)
- Ance-2 (Ance-2)
- Mdr50 (Multi drug resistance 50)
- Spn28Dc (Serpin 28Dc)
- nAChRbeta1 (nicotinic Acetylcholine Receptor beta1)
- timeout (timeout)
- phr6-4 ((6-4)-photolyase)
- dco (discs overgrown)
- Mdr65 (Multi drug resistance 65)
- Muc12Ea (Mucin 12Ea)
- Myo61F (Myosin 61F)
- Tsf2 (Transferrin 2)
- Dop2R (Dopamine 2-like receptor)
- Nhe2 (Na[+]/H[+] hydrogen exchanger 2)
- Muc11A (Mucin 11A)
- scw (screw)
- nAChRalpha1 (nicotinic Acetylcholine Receptor alpha1)
- Trhn (Tryptophan hydroxylase neuronal)
- cocoon (cocoon)
- per (period)
- Ance (Angiotensin converting enzyme)
- Mvl (Malvolio)
- AdoR (Adenosine receptor)
- vn (vein)
- Acer (Angiotensin-converting enzyme-related)
- lbe (ladybird early)
- CtsL3 (Cathepsin L3)
- TBPH (TAR DNA-binding protein-43 homolog)
- dl (dorsal)

Disease: sleep disorder
A disease of mental health that involves disruption of sleep patterns.
Identifier: DOID:535
Synonyms: long sleeper syndrome; non-organic sleep disorder; sleep disorders; Sleep Related Neurogenic Tachypnea; Sleep Wake Disorder; sleep wake disorders
Parent terms: is a disease of mental health; is a Neurologic Manifestations
Child terms with annotated genes: advanced sleep phase syndrome (5); bruxism (1); Dyssomnias (56); Parasomnias (20)
